Gene list: SOX10
Species: Homo sapiens
Database: Harmonizome dataset JASPAR Predicted Transcription Factor Targets
Description: SRY (sex determining region Y)-box 10. This gene encodes a member of the SOX (SRY-related HMG-box) family of transcription factors involved in the regulation of embryonic development and in the determination of the cell fate. The encoded protein may act as a transcriptional activator after forming a protein complex with other proteins. This protein acts as a nucleocytoplasmic shuttle protein and is important for neural crest and peripheral nervous system development. Mutations in this gene are associated with Waardenburg-Shah and Waardenburg-Hirschsprung disease. [provided by RefSeq, Jul 2008] (NCBI Entrez Gene Database, 6663)
Link: http://www.ncbi.nlm.nih.gov/gene/6663
Set type: transcription factor
Association: target gene-transcription factor associations predicted using known transcription factor binding site motifs
Measurement: association by computational motif search

Genes (517):
ZNF286B, ZCCHC10, CSN1S1, VPS29, MYL6B, SERINC5, PDK4, TECRL, MMP10, COQ8A, AMY2B, FEM1A, CNOT9, OR6C70, ZFYVE27, EDNRB, SCEL, NTNG2, LINGO3, DIAPH2, SLC9A1, EIF4ENIF1, SCMH1, PPP2R3C, BDNF,
TBCB, REV3L, FXR1, MBD4, CHRNA7, OR5T2, ADD3, COL1A2, ERVFRD-1, CD5, ZNF729, PPP2R2B, H2BC9, ABCC6, IGF2, NAF1, SDF2, AARD, DCBLD1, DGLUCY, ARMCX1, GLDC, SLC35F1, SUB1, MAN1A2,
ENG, RRS1, GAS2L2, DNAAF11, SPINK5, ATP13A5, GNMT, VPS4B, GDAP2, RBKS, POU3F3, GINS3, RAB29, DCLK1, RANBP9, SLCO4C1, MROH8, H3C7, RBM25, DNAJC5B, H2AC13, PIGY, DPM2, GDF9, MYO16,
SLC45A2, CSN1S2AP, DBT, RALY, SLC25A18, ALK, ABCB5, AKAP13, SPRR4, ATG4A, PNMA2, CAPS2, RFFL, NDUFA2, SOX5, PSPH, MIDEAS, EEIG1, MYLK2, ASTL, H2BC8, NPTX2, H2BC15, ALKBH5, HYPK,
XAGE3, PHLDB2, MIIP, PRP4K, PPP1R15A, DRD2, PDE4D, SORCS3, C17orf100, CBX6, SLC25A47, CITED1, IFNE, TMC6, OTOGL, TOR3A, GPSM1, AKAP8, ZNF212, LIX1L, KCTD8, CFAP20, ID3, OPA3, PGP,
DYSF, DMWD, CR2, FAAP24, NIN, MBTD1, TCFL5, ZSCAN2, NRIP3, AKIRIN2, H3C10, H2AC7, SAMSN1, CAVIN4, PIK3C2B, EMILIN3, RNPC3, H2AC15, MRNIP, TSPOAP1, CABP4, MTCL2, KRT28, PARD3B, PSMD5,
ZGLP1, KLHL33, PRPS1L1, H2AC25, WHR1, ETHE1, SHF, FOXJ3, NCAN, SV2B, IRS4, H3C4, DENND6B, KLHL2, ZNF575, RIGI, MEF2A, ARHGAP22, ATF2, GPX2, LTAP1, ASAH1, SNX4, YTHDF2, SCYL3,
COMP, UPP1, SLC24A5, TM4SF4, OR9A2, KLF13, CHRNB1, SPEN, CAPNS1, ANKRD45, SCN4A, CRYGN, ZNF286A, HUS1, ZNF544, BUD23, DCAF17, RBBP6, H2BC3, FLG2, IL38, MYADM, ACVR2A, CDC42EP1, TLN1,
ZNF559, MFHAS1, DLG1, VIPR2, TSPO2, MSMO1, PGCKA1, METTL25B, PTGER4, SHROOM4, H2AC11, ZW10, STMN3, GPD1L, SERINC4, SLC25A20, SCIN, TRAM1, SCN11A, HAVCR1, ZDHHC21, MAGEB16, AR, MBD6, SCOC,
N4BP2L1, TREX1, ITIH2, IK, RNF43, MICOS13, H2BC12, H2BC17, STX1A, H2AC6, PLAA, ZNF175, CRYGD, WWOX, SMCO1, KCNG2, ATP6V1A, TM9SF4, AJM1, GAP43, GPC6, NCAPH, KDM7A, UBR1, ADAM28,
OSBPL1A, CSTPP1, C8G, CYP1A1, GJB1, CD163, LIPJ, ATP1A3, H2BC14, EIF2B5, ARHGAP25, USP35, TMC8, PRR18, REC114, ZNF474, BNIP3L, LOC100507656, ESRRB, MGLL, OR3A1, FER, INSIG1, H2AC12, PRKCSH,
DHRS7B, OTOS, GABPA, SPARC, C19orf47, CELA1, GMCL2, COL11A1, PLA2G12B, ZBTB37, MBP, AP3S1, LINGO1, MAPK12, CCR7, LYPD8, GM2A, PDE1B, H3C8, H3C3, DCT, TEX13A, ANKUB1, ZNF559-ZNF177, NDUFS4,
HS3ST2, KLHL7, DDIT3, KLK5, CNTNAP2, IL22, ACOX2, CHAC1, H4C4, CRYL1, CNTF, PEX26, STARD4, CEP89, MYD88, STAP1, FAM120B, PRSS37, STAT3, LUM, PDE11A, IARS2, PNRC1, ARHGAP32, RGS2,
HBB, MSH5, FLAD1, GIN1, SERINC3, SLC26A3, CLDN4, UNC5CL, GPR22, ACVR1, NPTXR, LRRC66, IREB2, KLRD1, H2BC13, BEX4, OR2L13, CWC15, MOB2, JAG1, IKZF2, TTLL1, CCDC183, RPP38, GSDME,
WDR53, PXDC1, LGI1, UBB, CDSN, H2BC27P, TOR1B, ARMH4, GPAT2, INPP5D, SLC2A7, INA, ABLIM2, ACAA1, DORIP1, RNLS, FBXO6, MGAT4B, HEXD, DPF3, IFT122, PYGL, CALML3, MYCBPAP, SAMD4A,
DENND3, KDM4B, TMEM52, SLC38A6, SCAMP5, SLC26A7, IL6R, SLAMF6, SUSD3, RALA, SEC13, TEDC2, BPIFA1, OGFOD3, TFPI, PRIM2, ERC2, ENAH, H2AC8, SCHIP1, CAPN3, ATL3, EN2, FREY1, ZFYVE1,
PSMD3, CENPM, RIPK4, LMAN2L, NDUFV1, NLRP1, BCL2L10, DIP2C, NEUROD6, REST, MAPK8IP3, NAA50, GCNT2, KLF8, CELF2, RMDN2, TGIF2, UNC5D, GRIK5, NAPG, PID1, POU2F2, MIDN, RO60, CNTN6,
ARMC10, NIBAN2, VTCN1, SCN1B, RPL4, CLDN2, BAIAP2, TXNDC15, SOD3, LCT, HEPHL1, WSCD1, STAT5B, GJB5, CYTH1, TMEM219, CCDC28A, NANOS2, TMEM144, SPTLC2, BLOC1S5, DNAAF4, ISG20L2, BBS4, AQP9,
H4C13, COL26A1, TTPA, LRRC2, RALGAPA1, CHP2, TDRD12, HPS1, ADGRF5, LYN, SMCP, UCKL1, DUSP29, ZNF366, PRRX2, GJB6, ZEB2, METAP2, XRCC2, H2BC7, UGT8, TF, TLR8, CNGA4, TBC1D14,
H2BC4, GSK3B, STK38, DDX49, LRTOMT, TOB2, H2BC26, MAT2A, SNX16, TMEM45B, GTF2A2, GPR174, VAMP7, PLCB4, OTOP3, GCG, HCRTR2, ANKRD31, GVINP1, SMAD4, TRMT5, OR4C13, CYTH3, CP, UVSSA,
PSMC2, FXYD4, SLC37A2, E2F5, SUSD6, KBTBD6, ZWILCH, MITF, RAB11FIP3, OR2AP1, PEX19, DNAJC2, RPGR, UBE2E1, MBIP, NPHP3, CPNE7
